Organism: Rattus norvegicus
Source: Rat Genome Database disease ontology annotations
Evidence codes: ISO sequence orthology

Genes annotated directly (1):
- Lct (lactase): ISO from CTD; ISO from OMIM; ISO from ClinVar PMID:16199547

Disease: congenital lactase deficiency
A carbohydrate metabolic disorder characterized by watery diarrhea in infants fed with breast milk or other lactose-containing formulas that has material basis in homozygous or compound heterozygous mutation in LCT on chromosome 2q21.3.
Identifier: DOID:0111646
Synonyms: CLD; congenital alactasia; congenital alactasia syndrome; congenital lactose intolerance; congenital lactose malabsorption; disaccharide Intolerance II
Parent terms: is a autosomal recessive disease; is a physical disorder; is a carbohydrate metabolic disorder
